# Leukopenia (HP:0001882)

Organism: Homo sapiens
Source: Enrichr library Human Phenotype Ontology
Set type: genes associated with a phenotype
Resource: http://www.human-phenotype-ontology.org/

Genes (54):
ADA2, AK2, ARHGAP31, BRCA2, BRIP1, CD19, CD81, CR2, DKC1, DOCK6, EOGT, ERCC4, ERCC6L2, FANCA, FANCB, FANCC, FANCD2, FANCE, FANCF, FANCG, FANCI, FANCL, FANCM, G6PC3, GBA1,
ICOS, IVD, LRBA, LYST, MMUT, MS4A1, NFKB2, NOTCH1, PALB2, PRF1, PRKCD, RAD51C, RBPJ, RPL35A, SARS2, SCARB2, SLC46A1, SLC7A7, SLX4, STING1, TBXAS1, TGFB1, TINF2, TNFRSF13B, TNFRSF13C,
TNFSF12, TREX1, VPS13B, VPS45
